Pathway: Glypican 3 network
Species: Mus musculus
Database: NCI-Nature Pathway Interaction Database, Enrichment Map gene sets
Note: members projected from human orthologs

Genes (8):
- Bmp4 (bone morphogenetic protein 4)
- Fgf7 (fibroblast growth factor 7)
- Furin (furin, paired basic amino acid cleaving enzyme)
- Gpc3 (glypican 3)
- Mapk8 (mitogen-activated protein kinase 8)
- Mapk9 (mitogen-activated protein kinase 9)
- Ptch1 (patched 1)
- Shh (sonic hedgehog signaling molecule)
